microRNA set: negative regulation of histone deacetylation (GO:0031064)
Species: Mus musculus
Database: miEAA, GO Annotations indirect mature

microRNAs (1):
mmu-miR-210-3p
